protein c inhibitor-thrombin complex
Homo sapiens, Harmonizome dataset COMPARTMENTS Text-mining Protein Localization Evidence Scores

A heterodimeric protein complex that contains protein C inhibitor (SERPINA5) and thrombin (F2); formation of the complex inhibits the serine protease activity of thrombin. (Gene Ontology, GO_0036028)

Set type: cellular component
Association: protein-cellular component associations from automated text-mining of biomedical literature
Measurement: association by text-mining

Genes (7):
SERPINA5, SERPINB1, THBD, SERPIND1, SERPINC1, ELANE, SEBOX
